# CNOT10

Organism: Homo sapiens
Source: Enrichr library huMAP
Set type: proteins that physically interact with the named protein or belong to its complex
Resource: http://proteincomplexes.org/

Genes (9):
CNOT12, CNOT6, CNOT9, CNOT11, CNOT7, CNOT2, CNOT6L, CNOT3, CNOT8
